GO term: 5-aminolevulinic acid import across plasma membrane
Species: Mus musculus
Database: Gene Ontology annotations
Description: The directed movement of 5-aminolevulinic acid from outside of a cell, across the plasma membrane and into the cytosol.
Identifier: GO:0140484
Parent terms: is a monocarboxylic acid transport; is a nitrogen compound transport; is a amino acid import across plasma membrane; is a carboxylic acid transmembrane transport
Aspect: biological process
Evidence codes: IEA electronic annotation; ISO sequence orthology; ISS sequence or structural similarity

Genes annotated directly (1):
- Tspo2 (translocator protein 2): involved in, ISS (has input 5-ammoniolevulinate; occurs in erythrocyte); IEA; ISO
